Organism: Homo sapiens
Source: ChEA3 tissue library, liver
Content: genes co-expressed with the factor in samples of this tissue

Co-expressed genes (300):
PPP1R2P1, RP11-206L10.8, SEPTIN7P6, CD99P1, ANKRD7, AC093642.5, RPL23AP87, PARGP1, RP11-478C6.2, RRN3P2, RP11-643G16.4, PKD1L3, CA5B, SCAMP1, CCPG1, SUGT1P1, RP3-454G6.2, RP11-553K23.2, BMS1P4, ATE1OSP, ABHD16A, ZNF267, ULK4P2, ANKRD20A17P, ADIPOQ,
HAPSTR1, FAM187B2P, MIPEPP3, CFAP99, BP-2171C21.2, ADRB3, ANTXRLP1, RP11-382B18.5, LINC00674, CTD-2547E10.6, RP5-937E21.8, TRIM26BP, RBBP4P2, ST3GAL1P1, SLC30A5, RP11-343C2.7, PPP1R2, PCBP2P1, RP11-403I13.4, RP3-465N24.5, HCG22, SPINK7, XX-FW81066F1.2, FAM25A, AC092798.2,
RP11-100G15.12, BMS1P21, CALML3, AC007389.1, MUC22, RP11-84A14.6, RP11-15B24.3, AL365273.1, H3P4, YTHDF3, HSFY2, CCDC179, ASB15, SCGB1A1, RP11-157L3.6, RP11-508N22.9, RP11-73B2.6, AC005779.2, MRPL35P3, GLUD1P6, AC007228.8, RP11-403I13.9, RPS10P16, CTD-2285G11.1, ST13P5,
UBE2L2, ESRRAP2, RP11-741G21.1, PPP1R2P2, TEX12, AC092835.2, RP11-369J21.13, CLCA4, RP11-342A23.1, C3orf86P, CTD-2666L21.1, RPL23AP51, PSPC1P1, CLCP1, RP13-210D15.4, RP11-128B16.5, GPR79P, PGBD4P3, IDI2, HNRNPA1P62, RP11-407P15.1, FAM91A1, DCP1A, RPL13P6, RP4-614O4.11,
RP11-343C2.9, RPL23AP53, ZNF705EP, PTCHD3P1, RP11-212P7.1, RP11-23J9.7, BMS1P7, SIGLEC22P, RP11-335G20.7, LRRC77P, RP11-23J9.6, PFN1P3, AC213203.1, PSMB3P2, CTD-2313N18.7, OR5AK2, AC010642.2, ERICH6, CEP164P1, STRIP1, TSSK1B, HCG27, RP11-123K3.4, CLDN34, HNRNPCP2,
RP11-69H7.2, SLC6A21P, DEFB109D, API5P2, PDZK1P1, IMPA1P1, FAM91A3P, FAM238A, ARMH4, RP11-25H11.1, KLRA1P, GNRHR, AC018735.1, RPS21P4, RP11-346J10.2, AC000095.12, AC016582.2, AP002884.2, OR6M3P, LMAN1L, FADS2B, OFD1P6Y, RP11-17M15.2, RP11-475I24.9, AC004381.8,
RP11-505K9.4, HNRNPA1P7, ENPP7P4, VPS11, ZNF518A, PIK3R6, RP11-1221G12.2, CSNK2A3, MED28P7, FAM25BP, NUS1P2, RP11-214K3.25, RP11-697N18.3, SUGT1P3, BMS1P2, TRGV2, RP11-605P22.1, AC130709.1, CTD-2649C14.1, CH17-478G19.2, GCSHP3, ZNF705A, AC010091.1, ENPP7P1, OR2C3,
SMURF2P1, AC010547.9, RP11-458D21.5, PRIM2, LIAT1, CTC-312O10.2, SVIL2P, RP11-885B4.2, CC2D2B, HMGN2P38, IFITM4P, AC243587.1, HMGN2P5, RP11-307N16.6, RP11-77K12.5, AC023908.1, UBXN8, RP11-10G12.2, SEC22B, PDE4DIPP4, ZP3RP, GLUD1P2, CASP8AP2, UBE2Q2P2, MT1CP,
RP11-98L12.2, TSTD3P, TRGV1, CTD-2207L17.1, PFN1P6, RP11-611O2.3, H3-7, GOLGA8M, PCBP2, FAM238B, WASHC2FP, AF011889.5, CHRNB2, RP1-37E16.12, RPL23AP34, BMS1P3, ADAD2, RPSAP41, RP11-236F9.2, RP11-303G3.6, FGF10, RP11-453E17.3, C5orf67, RP11-58C22.1, XX-CR54.1,
DEFB109B, GJA9, ULK4P1, HMGN2P28, CTC-490E21.12, RP11-795F19.5, RP11-74C1.2, RP11-6B6.3, OR5BK1P, RP5-1065J22.4, LILRA3, AC018804.6, RP11-50E11.2, RP11-274B21.13, RPS4XP16, EAF1, COX7BP2, RP11-495P10.10, RP11-143H17.1, RSU1P3, RP11-330M2.4, RNF2P1, C3orf80, SAA2-SAA4, RP11-27I1.4,
PFN1P4, MATN1, TPTE2P5, KIAA0040, FBP2, RP11-322E11.6, HMGN2P27, WASHC2EP, OAZ3, YWHAEP7, AC144568.4, MISFA, HMGN2P35, GLUD1P3, RP11-613H2.1, SPTLC1P1, CCL27, NBPF5P, OR5AK1P, RP11-727A23.1, RP11-403P17.5, OR2A1, RP11-55J15.2, LRTM3, AC073135.8,
CICP6, RP13-33H18.1, RP11-1036E20.7, AC025263.3, C1QTNF9B, TSSK2, HMGB3P20, RP11-1281K21.2, LRRC74BNL, RP11-104G3.2, MYOT, RP11-248C1.3, EEF1DP2, LA16C-306E5.2, NFATC3, TRBV27, NKAPP1, RP11-702H23.2, LDHAL6B, PTMAP4, ZNRF2P2, RSU1P2, PARG, ADAM20P1, RP11-574E24.3

Transcription factor: ZNF718 (zinc finger protein 718)
